Organism: Homo sapiens
Source: Probes & Drugs

Targets (6):
- CYP1A2 (cytochrome P450 family 1 subfamily A member 2): biochemical pActivity 5.51
- RORC (RAR related orphan receptor C): biochemical pActivity 5.12
- FTL (ferritin light chain): biochemical pActivity 4.45
- CYP2D6 (cytochrome P450 family 2 subfamily D member 6 (gene/pseudogene)): biochemical pActivity 5.38
- LMNA (lamin A/C): biochemical pActivity 4.85
- HTT (huntingtin): biochemical pActivity 5.0

Compound: GNF-PF-2094
